Organism: Mus musculus
Source: TFLink, small-scale evidence

Targets (1):
- Igfbp5 (insulin-like growth factor binding protein 5): inferred by curator [TRRUST]; PMID 29087512, 11978764

Transcription factor: Six5 (sine oculis-related homeobox 5)
